Compound: meso-Erythritol
Species: Homo sapiens
Database: DSigDB
Evidence: text mining of abstracts

Genes named with it (2):
- AKR1B1 (aldo-keto reductase family 1 member B): PMID 20529366, 24677039, 23294575, 24488778, 23924507, 23924507
- RAB8A (RAB8A, member RAS oncogene family): PMID 22341919, 24706213, 20564650, 21318245, 23584591
